Organism: Homo sapiens
Source: Harmonizome dataset GeneRIF Biological Term Annotations
Set type: biological term
Association: gene-biological term associations from literature-supported statements describing functions of genes
Measurement: association by literature curation

Genes (29):
- MASP1 (MBL associated serine protease 1)
- TTN (titin)
- ECH1 (enoyl-CoA hydratase 1)
- LAMA2 (laminin subunit alpha 2)
- PPP1R12A (protein phosphatase 1 regulatory subunit 12A)
- FLNA (filamin A)
- SYNM (synemin)
- FLNC (filamin C)
- DST (dystonin)
- FHOD3 (formin homology 2 domain containing 3)
- CRP (C-reactive protein)
- LMNA (lamin A/C)
- ASMT (acetylserotonin O-methyltransferase)
- HAX1 (HCLS1 associated protein X-1)
- NEB (nebulin)
- NEBL (nebulette)
- TOR1AIP1 (torsin 1A interacting protein 1)
- CMYA5 (cardiomyopathy associated 5)
- ACTN2 (actinin alpha 2)
- DES (desmin)
- GFPT1 (glutamine--fructose-6-phosphate transaminase 1)
- SLC5A5 (solute carrier family 5 member 5)
- PPRC1 (PPARG related coactivator 1)
- ESRRA (estrogen related receptor alpha)
- MYO18B (myosin XVIIIB)
- LMOD1 (leiomodin 1)
- AANAT (aralkylamine N-acetyltransferase)
- TLN2 (talin 2)
- DSPP (dentin sialophosphoprotein)

Gene set: striated
